Organism: Rattus norvegicus
Source: Gene Ontology annotations
Aspect: biological process
Evidence codes: IEA electronic annotation; ISO sequence orthology; ISS sequence or structural similarity

Genes annotated directly (5):
- Khdc3 (KH domain containing 3, subcortical maternal complex member): involved in, ISS; ISO
- Nlrp5 (NLR family, pyrin domain containing 5): involved in, ISO
- Ooep (oocyte expressed protein): involved in, ISO
- Padi6 (peptidyl arginine deiminase 6): involved in, IEA; ISO
- Tle6 (TLE family member 6, subcortical maternal complex member): involved in, ISO

GO term: protein storage
The accumulation and maintenance in cells of proteins. Protein reserves can be accumulated during early developmental stages for mobilization and utilization at later stages of development.
Identifier: GO:0140089
Parent terms: is a nutrient storage
